# heterotrimer

Organism: Homo sapiens
Source: Harmonizome dataset GeneRIF Biological Term Annotations
Set type: biological term
Association: gene-biological term associations from literature-supported statements describing functions of genes
Measurement: association by literature curation

Genes (37):
- ATM (ATM serine/threonine kinase)
- COL5A1 (collagen type V alpha 1 chain)
- KLHL15 (kelch like family member 15)
- PRKAG3 (protein kinase AMP-activated non-catalytic subunit gamma 3)
- PRKAB1 (protein kinase AMP-activated non-catalytic subunit beta 1)
- SMAD4 (SMAD family member 4)
- RAD1 (RAD1 checkpoint DNA exonuclease)
- PPP2R5B (protein phosphatase 2 regulatory subunit B'beta)
- GMNN (geminin DNA replication inhibitor)
- RAD9A (RAD9 checkpoint clamp component A)
- COL1A2 (collagen type I alpha 2 chain)
- PRKAG1 (protein kinase AMP-activated non-catalytic subunit gamma 1)
- LIN7C (lin-7 cell polarity scaffold C)
- NCF2 (neutrophil cytosolic factor 2)
- JAK3 (Janus kinase 3)
- COL5A2 (collagen type V alpha 2 chain)
- PRKAA2 (protein kinase AMP-activated catalytic subunit alpha 2)
- CDT1 (chromatin licensing and DNA replication factor 1)
- KAT2A (lysine acetyltransferase 2A)
- MPP7 (MAGUK p55 scaffold protein 7)
- POLG (DNA polymerase gamma, catalytic subunit)
- COL5A3 (collagen type V alpha 3 chain)
- PALS1 (protein associated with LIN7 1, MAGUK p55 family member)
- TADA2B (transcriptional adaptor 2B)
- COL1A1 (collagen type I alpha 1 chain)
- C1QB (complement C1q B chain)
- PRKAA1 (protein kinase AMP-activated catalytic subunit alpha 1)
- HUS1 (HUS1 checkpoint clamp component)
- COL4A5 (collagen type IV alpha 5 chain)
- C1QC (complement C1q C chain)
- LAMA3 (laminin subunit alpha 3)
- LAMB3 (laminin subunit beta 3)
- PRKAB2 (protein kinase AMP-activated non-catalytic subunit beta 2)
- C1QA (complement C1q A chain)
- DLG1 (discs large MAGUK scaffold protein 1)
- LAMC2 (laminin subunit gamma 2)
- ADRB2 (adrenoceptor beta 2)
